Organism: Aspergillus nidulans FGSC A4
Source: Gene Ontology annotations
Aspect: molecular function
Evidence codes: IBA biological aspect of ancestor

Genes annotated directly: enables, IBA (7):
ANIA_05100, ANIA_08002, AN10433, bimA, ANIA_08013, ANIA_05215, ANIA_01167

Further genes annotated to more specific terms (11):
ANIA_09003, ANIA_02861, ANIA_05209, ANIA_08051, sconB, ANIA_08909, ANIA_06086, ANIA_04535, ANIA_05235, grrA, ANIA_00831

GO term: enzyme-substrate adaptor activity
An adaptor that brings together an enzyme and its substrate. Adaptors recruit the substrate to its enzyme, thus contributing to substrate selection and specificity.
Identifier: GO:0140767
Parent terms: is a protein-macromolecule adaptor activity
Child terms with annotated genes: ubiquitin-like ligase-substrate adaptor activity (11)
